Organism: Homo sapiens
Source: Enrichr library GWAS Catalog 2025
Set type: genes mapped to variants associated with a trait
Resource: https://www.ebi.ac.uk/gwas

Genes (29):
- ADH1C (alcohol dehydrogenase 1C (class I), gamma polypeptide)
- ARL14 (ARF like GTPase 14)
- CELF1 (CUGBP Elav-like family member 1)
- CRHR1 (corticotropin releasing hormone receptor 1)
- FUT2 (fucosyltransferase 2 (H blood group))
- GCKR (glucokinase regulator)
- IZUMO1 (izumo sperm-oocyte fusion 1)
- JCAD (junctional cadherin 5 associated)
- KANSL1 (KAT8 regulatory NSL complex subunit 1)
- KLB (klotho beta)
- KPNA4 (karyopherin subunit alpha 4)
- MAMSTR (MEF2 activating motif and SAP domain containing transcriptional regulator)
- MAPT (microtubule associated protein tau)
- METAP1 (methionyl aminopeptidase 1)
- NDUFS3 (NADH:ubiquinone oxidoreductase core subunit S3)
- NSF (N-ethylmaleimide sensitive factor, vesicle fusing ATPase)
- PLEKHM1 (pleckstrin homology and RUN domain containing M1)
- PSMC3 (proteasome 26S subunit, ATPase 3)
- RAPSN (receptor associated protein of the synapse)
- RASIP1 (Ras interacting protein 1)
- SLC39A13 (solute carrier family 39 member 13)
- SLC39A8 (solute carrier family 39 member 8)
- SMC4 (structural maintenance of chromosomes 4)
- SNX17 (sorting nexin 17)
- SPI1 (Spi-1 proto-oncogene)
- SPPL2C (signal peptide peptidase like 2C)
- STH (saitohin)
- TRIM59 (tripartite motif containing 59)
- WNT3 (Wnt family member 3)

Gene list: ALCOHOL USE DISORDER (TOTAL SCORE)
